Organism: Schizosaccharomyces pombe
Source: Gene Ontology annotations
Aspect: cellular component
Evidence codes: IBA biological aspect of ancestor

Genes annotated directly (2):
- myo2: is active in, IBA
- myp2: is active in, IBA

GO term: myosin filament
A supramolecular fiber containing myosin heavy chains, plus associated light chains and other proteins, in which the myosin heavy chains are arranged into a filament.
Identifier: GO:0032982
Parent terms: is a supramolecular fiber
